Organism: Homo sapiens
Source: Gene Ontology annotations
Aspect: biological process
Further genes annotated only to more specific terms: 334
Evidence codes: IBA biological aspect of ancestor; IDA direct assay; IEA electronic annotation; IMP mutant phenotype; ISS sequence or structural similarity

Genes annotated directly (10):
- SIT1 (signaling threshold regulating transmembrane adaptor 1): involved in, IDA PMID:10209036; IEA; IBA
- SPN (sialophorin): involved in, IEA
- KAT2A (lysine acetyltransferase 2A): involved in, ISS
- JAK3 (Janus kinase 3): involved in, IEA
- LAT: involved in, IMP PMID:12646565; IBA
- CRTAM: involved in, ISS; IEA
- CD4 (CD4 molecule): involved in, IDA PMID:1533274; IEA
- PAG1 (phosphoprotein membrane anchor with glycosphingolipid microdomains 1): involved in, IDA PMID:10790433
- HHLA2 (HHLA2 member of B7 family): involved in, IEA
- CCL5 (C-C motif chemokine ligand 5): involved in, IDA PMID:10488085

GO term: regulation of T cell activation
Any process that modulates the frequency, rate or extent of T cell activation.
Identifier: GO:0050863
Synonyms: regulation of T lymphocyte activation; regulation of T-cell activation; regulation of T-lymphocyte activation
Parent terms: is a regulation of lymphocyte activation
Regulates: regulates T cell activation
Child terms with annotated genes: regulation of T cell proliferation (145); regulation of T cell differentiation (169); regulation of alpha-beta T cell activation (98); regulation of gamma-delta T cell activation (6); negative regulation of T cell activation (122); positive regulation of T cell activation (224); regulation of T cell costimulation (5); regulation of memory T cell activation (2); regulation of T cell activation via T cell receptor contact with antigen bound to MHC molecule on antigen presenting cell (6)
